# Nanophthalmos 2

Organism: Homo sapiens
Source: Rat Genome Database disease ontology annotations
Evidence codes: EXP inferred from experiment; IAGP association of genotype and phenotype

Genes annotated directly (1):
- MFRP (membrane frizzled-related protein): EXP from CTD; IAGP from OMIM

Identifier: DOID:9002122
Synonyms: nanophthalmia 2; nanophthalmos, autosomal recessive; NNO2
Parent terms: is a nanophthalmos
